# Abnormal alveolar ridge morphology

Organism: Homo sapiens
Source: Human Phenotype Ontology gene annotations

Any abnormality of the alveolar ridges (on the upper or lower jaws). The alveolar ridges contain the sockets (alveoli) of the teeth.

Genes with this phenotype in their diseases (2):
- EVC (EvC ciliary complex subunit 1): Ellis-van Creveld syndrome (OMIM:225500)
- EVC2 (EvC ciliary complex subunit 2): Ellis-van Creveld syndrome (OMIM:225500)

Further genes annotated to more specific terms (47):
EIF4A3, ANKH, SETBP1, ZRSR2, DPH5, OFD1, C1S, TBC1D24, TMEM216, CTSC, DIS3L2, TCTN3, PIGA, DHCR24, KIAA0753, GNPTAB, CD96, ASXL1, CPLANE1, RBM10, GNS, ATP6V1B2, PDE6D, BRF1, DHCR7,
WDR4, ELANE, FIG4, SH3BP2, NTRK1, IRF6, ZC4H2, FAM149B1, TMEM231, LYST, SC5D, TBX15, KIF7, SNRPN, RERE, ARX, C1R, SH3PXD2B, VAC14, TOPORS, FTO, GJA1

Identifier: HP:0006477
Synonyms: Abnormality of alveolar margin; Abnormality of dentoalveolar ridges; Abnormality of gum ridge; Defect in alveolar ridge
Parent terms: is a Abnormal oral cavity morphology
Child terms with annotated genes: Broad alveolar ridges (15); Atrophy of alveolar ridges (5); Alveolar process hypoplasia (1); Midline notch of upper alveolar ridge (11); Alveolar ridge overgrowth (15); Progressive alveolar ridge hypertrophy (1); Cleft lower alveolar ridge (1); Fibrous syngnathia (1)
